Gene set: nucleotide-sugar metabolic process (GO:0009225)
Species: Caenorhabditis elegans
Database: WormEnrichr library GO Biological Process AutoRIF
Set type: genes linked to the term through PubMed papers that mention both

Genes (17):
C36A4.4 gfat-2 glf-1 gna-2 nstp-10 nstp-4 nstp-5 oga-1 ogt-1 sqv-1 sqv-3 sqv-7 sqv-8 srf-3 tps-2 tre-1 tre-2
